sarcolemma
Homo sapiens, Harmonizome dataset COMPARTMENTS Curated Protein Localization Evidence Scores

The outer membrane of a muscle cell, consisting of the plasma membrane, a covering basement membrane (about 100 nm thick and sometimes common to more than one fiber), and the associated loose network of collagen fibers. (Gene Ontology, GO_0042383)

Set type: cellular component
Association: protein-cellular component associations by integrating evidence from manual literature curation
Measurement: association by literature curation

Genes (93):
ITGB1, ALOX12, SNTG2, AQP1, MYOT, PLEC, CACNA1S, DLG1, PPP3R1, CIB1, CCDC78, SGCD, PGM5, CACNB1, DTNBP1, FLNC, NOS1, ANK3, SRI, DMD, CAV3, AHNAK, CAPN3, DYSF, AHNAK2,
TRIM72, SCN5A, ATP2B4, ATP1B1, FXYD1, BIN1, ANK2, AKAP6, SLC8A1, KCNJ11, SCN1B, ATP1A1, SLC30A1, CACNA1H, KCNJ2, KCNJ3, CA4, TGFB3, BSG, KCNJ8, KCNQ1, SLC2A4, LAMA2, FKRP, CD59,
COL6A3, RDX, RYR1, ABCC9, SLC8B1, SCN2A, RTN2, BGN, ANXA1, DES, EDNRA, KRT8, SYNC, SNTA1, CACNA2D1, AQP4, CAMK2D, KCNN2, COL6A2, COL6A1, SCN1A, EZR, CASQ1, DAG1, KRT19,
VCAM1, LAMP1, DTNA, UTRN, CLCN1, ATP1A2, ANK1, FLOT1, SGCA, SGCB, SGCG, FGF6, SSPN, ANXA2, ADRA1A, CIB2, SLC8A3, ITGA7
